Organism: Canis lupus familiaris
Source: Gene Ontology annotations
Aspect: biological process
Evidence codes: IEA electronic annotation

Genes annotated directly (3):
- ALPL (alkaline phosphatase, biomineralization associated): involved in, IEA
- EDNRB (endothelin receptor type B): involved in, IEA
- FGF23 (fibroblast growth factor 23): involved in, IEA

GO term: response to sodium phosphate
Any process that results in a change in state or activity of a cell or an organism (in terms of movement, secretion, enzyme production, gene expression, etc.) as a result of a sodium phosphate stimulus.
Identifier: GO:1904383
Parent terms: is a response to salt
